Organism: Mus musculus
Source: Mouse Genome Informatics, Mammalian Phenotype annotations of single-gene genotypes

Genes whose perturbation gives this phenotype (8):
- Vegfa (vascular endothelial growth factor A): Vegfa<tm2.1Nagy>/Vegfa<tm2.1Nagy> PMID:11934854
- Bcl2 (B cell leukemia/lymphoma 2): Bcl2<tm1Sjk>/Bcl2<tm1Sjk> PMID:15708569
- Pald1 (phosphatase domain containing, paladin 1): Pald1<tm1Vlcg>/Pald1<tm1Vlcg> PMID:29133847
- Ptpn12 (protein tyrosine phosphatase, non-receptor type 12): Ptpn12<tm1Mtr>/Ptpn12<tm1Mtr> PMID:17070019
- Nos3 (nitric oxide synthase 3, endothelial cell): Nos3<tm1Unc>/Nos3<tm1Unc> PMID:19036847
- Qki (quaking, KH domain containing RNA binding): Qki<qk-k2>/Qki<qk-k2> PMID:16470614
- Git1 (GIT ArfGAP 1): Git1<tm1Bcb>/Git1<tm1Bcb> PMID:19273721
- Crebbp (CREB binding protein): Crebbp<Gt(U-San)112Imeg>/Crebbp<Gt(U-San)112Imeg> PMID:10216070

Phenotype: decreased vascular endothelial cell number
less than normal number of cells lining the vasculature
Identifier: MP:0006057
Synonyms: reduced vascular endothelial cell number
Parent terms: is a abnormal vascular endothelial cell morphology
